Organism: Homo sapiens
Source: Rat Genome Database disease ontology annotations
Evidence codes: IAGP association of genotype and phenotype

Genes annotated directly (1):
- VPS13B (vacuolar protein sorting 13 homolog B): IAGP from ClinVar

Disease: Anal Fissure
A painful linear ulcer at the margin of the anus. It appears as a crack or slit in the mucous membrane of the anus and is very painful and difficult to heal. (Dorland, 27th ed & Stedman, 25th ed)
Identifier: DOID:9001505
Synonyms: anal ulcer; anal ulcers; fissure in ano; nontraumatic tear of anus; solitary anal ulcer; ulcer of anus
Parent terms: is a anus disease
